Set: Pallidum, dorsal region
Species: Mus musculus (genes given as human orthologs)
Database: Harmonizome dataset Allen Brain Atlas Adult Mouse Brain Tissue Gene Expression Profiles
Set type: tissue
Association: gene-tissue associations by differential expression of gene across tissues
Measurement: gene expression by in situ hybridization

High expression (435):
RNF122, POLR1F, MEGF10, FRMD8, C19orf38, POLI, CCNJ, OLIG1, TMOD2, LZIC, TSPAN2, FREY1, CSRP1, MAGI3, GPX1, IL5RA, CCDC116, MAPK8IP1, PCDHB3, GALNT6, SLC25A26, SLC25A13, CRISP2, NAPSA, NIPSNAP2,
REC114, LTV1, DBNDD2, HEXB, OR6A2, ITK, MRPS16, WDR75, CPNE5, AURKC, ACBD7, IGFALS, INF2, MED20, TRIM35, MYO1D, BIRC7, AREL1, MYO15A, OTOS, GAMT, CST3, RASSF10, FBXL8, NPEPL1,
CPA3, SH3PXD2B, PRRT4, IQGAP3, TMEM234, CLIC4, SCIN, ARIH2, TCP11X2, WDR64, SRA1, MEIOB, PIGB, RHOH, ZNF189, COPZ2, FBH1, SLC44A1, PARD3, ALG8, SYCE1, SPSB2, P4HB, MAP2, NANOG,
GOLGA7, GNA12, PYROXD2, SLC35D3, SLC25A27, PHF14, DDX59, DUSP29, OPALIN, AMBN, MIA2, MME, FCGBP, SYCP1, OR5J2, SMYD1, MNX1, ADORA2A, ANAPC16, SMAD4, SELPLG, SAP30BP, TSSK3, RBSN, FFAR2,
ZNF641, BCR, OPN1SW, NUDT2, AQP5, CCDC33, VEGFC, ADCY5, TDRP, AFF3, TBC1D8, SCFD2, CD80, SPN, TMEM8B, CUL2, AKAP1, IRAK4, EIF2A, PHETA2, KLF8, IL27RA, ASPA, RASD2, SPG7,
PRXL2C, CCDC27, ELMOD1, TACR1, PIR, RASGRP2, MLLT10, DSTYK, SPAST, PPP1R9A, MST1, CYTH2, SIX6, TMED7, LSS, DCBLD2, NRIP2, STRN, DRD2, FAM229B, CLDN11, BBS10, PDE10A, ZP2, SENP2,
ARHGAP23, GPR83, MBLAC2, TNNI1, UNC5B, NPAT, STK26, UCMA, TRPM1, IFTAP, SMARCD3, PMEPA1, AMDHD1, TRIM65, HRAS, MYCBP, SLC31A2, ATP6V0A2, TRMT2B, BMPER, MBD3, NPC2, CEP15, DLX6, SEMA3E,
ZBTB39, ZDHHC9, BLTP2, KCNJ2, GPRIN3, PTTG1IP, LMO7, S100G, ITGA5, ATAD2B, RTKN, TRIQK, SGK2, C3orf70, SUN2, WFDC5, CD47, PDPK1, MANEA, ZCCHC24, PDCD1, MAP7, ACER1, RIC8B, METTL16,
ADARB2, MYRF, FOXI2, SLC23A1, ACTA2, SYDE1, KIZ, PBX1, LSMEM1, SLC16A13, TMEM11, SCUBE3, SF3B5, ACVR1C, SELENOW, GAL3ST1, ORMDL2, OR10S1, RCBTB1, ODAPH, NAT8, PGM5, PPP1R14A, OLIG2, ABCG1,
TOMM70, WDR5, TPRG1, ENPP6, DRD1, APLN, CCL20, SLC35B4, CEBPD, TRIM59, KCNA4, SERINC5, PPP1R16B, SGK1, GBX1, SOX10, RASGRP4, DEPDC1B, SLC40A1, GRIPAP1, NGFR, SCLY, COMT, TERT, EVI2A,
IFNG, METTL21C, KDM3A, AZI2, ARHGEF9, PRRX1, EPM2A, MAT2A, OR1L6, ZSWIM6, SYNDIG1L, ARB2A, ACTC1, ACER3, CWC22, PAF1, PHF10, OR7C1, OTOP3, PKM, GNAL, MOBP, PPP1R2, CXCR4, GPR33,
PRSS41, MCM4, SGMS2, MTHFD2L, TSEN34, CDC42EP2, ACKR3, TMEM17, ACY1, SALL4, LOC728637, RGS9, C20orf173, TDRD1, RAB31, ISOC1, KLF14, CADM4, NR1I3, AASS, ELFN1, MEIS2, ABCA9, APOE, VRK1,
FLRT3, BCL11B, HOXC10, PJA2, TFEB, PNLIPRP2, IKZF5, CCR1, PIGM, ARAF, ZNF595, SMAD7, ZNF473, PDYN, MSANTD4, CRY1, LOXL4, ESRRG, CDK19, FABP4, RBM41, IWS1, GATA3, CMTM2, SH3RF2,
GPA33, ERGIC2, CELA2A, GPR6, MSC, SDCCAG8, NFKBIB, NAGLU, PEX2, RGS2, MCOLN2, ANKRD28, CHCT1, LRRTM4, ZBTB17, SDHC, PLCXD3, SRM, USH2A, HUS1B, GLOD4, FGA, ANKZF1, SOWAHA, MBOAT1,
SEMA3C, XRN2, MBTPS2, MAN1A1, BPTF, TRUB1, TSPOAP1, ELP6, XIAP, MID1IP1, DDX20, GPR88, FMC1, TMEM120B, BTBD6, CLIP4, APOL6, NOTO, TMEM126B, ZNF180, KCNQ5, TNFAIP6, MGST2, TESC, DZIP1L,
FCER1A, SPC24, ELP4, COCH, SLC35E1, ABCA13, SLK, MFNG, CHMP1B, SERPINA9, ACBD6, MED29, CLDN18, CBR3, DOCK10, TRPC7, MOV10L1, MCHR1, CAPS2, ANKRD53, TPST1, CREB5, EIF4G2, SENP8, SLC2A13,
TMEM120A, CLPX, ANKRD40, ITM2A, ARL1, NKPD1, ERCC5, IFI16, ADCY10, INSYN2A, RXFP2, TBC1D13, IFT52, OR2T8, OR5A1, NME4, ADAMTS4, CASP16P, LARGE2, PTCHD3, NXPE4, SPOCK3, MSANTD3, TBX19, ICE2,
C1QC, IL17A, SLC28A1, SECISBP2L, FAAP20, HTR1B, TMOD1, CASP6, TRIML1, OR1B1

Low expression (385):
PCDHAC1, LCTL, LYRM1, UAP1L1, TRIB1, CXCR2, ZNF778, P3H1, SULT2B1, EPHB3, PCBD2, NOL4, SLC60A2, IFNK, TMPRSS12, CNRIP1, VANGL2, PLA2G10, PPIH, IL1R2, TRMT11, WFIKKN1, RNF144A, NUBP2, TESPA1,
SLC16A10, FCHO2, MCCC1, DPPA4, LPAR5, SCAMP4, BOK, CIB3, CNIH2, USP15, TBC1D8B, GATA4, PUDP, PKD2L1, MINPP1, BET1, POU2F3, RBM4B, CFAP418, PCDHGB1, ADCYAP1, HOXB6, TICRR, TCEA3, KLHL34,
NR1D1, EPPIN-WFDC6, EIF3K, SULT1C3, SLAMF9, SPEF1, LATS1, DET1, SMOC1, CUL4B, CRYGN, FAM170B, LAMC2, HCK, DNAAF5, DPM3, LOX, CCDC38, KIRREL2, PRNP, CEBPG, SPEM2, C2orf42, LZTFL1, CCNE2,
ARHGEF26, ORAI1, GRM2, DNAH9, NRN1, NUDCD2, MPL, RABL3, ACOT9, FANCD2OS, CDON, BORCS7, CETN3, VWDE, LRG1, SLC61A1, ZNF711, PAK4, KRCC1, RBM17, DNAJC5G, LCA5L, DGKE, TTN, MRGPRG,
ZDHHC19, ARHGAP15, HMGCS2, BORCS5, ZNF208, C11orf86, TRAM2, ABT1, SLC5A1, SLC67A2, AKR1D1, PGC, ADAM33, CASP14, TMED9, PCSK2, C16orf54, MYB, CPSF4L, MAP3K20, EMG1, WBP2NL, KIF12, ANKEF1, MOGAT1,
C5AR2, DMTF1, DPM2, OR52L1, APOC2, MMP3, CHMP2B, NUFIP1, PXMP4, SLC35D1, GOLGA5, LAT2, TYMP, IGFBP5, CAVIN2, IRF7, TMEM95, HYLS1, FUT4, PRMT6, SCP2, EXOC6, FASTKD5, CASP2, IFT172,
KCTD21, ALOX12B, ALKBH3, SELL, COL5A1, EDEM1, NTRK3, ARPC2, NOAZFP, HORMAD1, FRMD6, UTP3, SLAIN2, PLCE1, PCDHGA6, CAMTA2, MTFP1, PAX9, CSNK1G2, LAMC3, METAP1, LOC100132146, CCDC28B, CCDC71L, MAP2K2,
KCNJ6, VPS13B, MUSTN1, LMNA, ARID5B, USP21, SCARF2, PCDHA12, CCL17, PTS, P2RY10, TNN, APBA2, FTH1, KLRG1, NAPRT, CEPT1, PAX2, ZNF518B, COX4I2, NRG4, FOLR2, UNC13C, ROS1, STK40,
EMILIN2, CYP2E1, DDX3X, GHRH, DNASE1L1, DMRT2, SUSD2, TMED3, TOM1L1, OR1D2, CNOT4, NDUFB4, SLC38A5, METTL24, LGALS3BP, SLFNL1, SUSD3, CA8, KBTBD12, GRK4, CUBN, NT5C1A, BTN1A1, KCNH7, SLC7A6OS,
RSU1, FBXO5, CDC7, SMPX, SPRR1A, PPM1G, DRC3, GLIS3, SLC7A7, CLYBL, PTRHD1, ERC1, OR6N1, ROCK1, EEF1D, AGRP, ATG7, RD3, NTNG1, PALM3, RNF212, PDIK1L, SH3TC1, EXOSC1, NFIB,
ZNF2, TBC1D23, TMIGD1, STK4, SI, IKZF4, CTF1, ARRDC2, EFNA3, MS4A7, HECW1, PIK3AP1, CYB5D1, CACNA1G, COL5A2, MED22, CHFR, ANKRD49, UBALD1, NEUROD1, SH2D1A, TOR1A, OTX1, FANCC, INTS12,
GOLGA7B, ZBTB18, SLC35F5, RHBDF1, CEP41, TP53I13, CRMP1, KRABD3, ART4, OSBPL1A, CDK2AP1, HHAT, ART5, CCS, TBX6, BMP3, POLE2, SOWAHB, LSM2, VSIG10, GATA2, CHTF18, PSMF1, C22orf23, PHOSPHO2,
SLC22A12, NXPH4, AQP9, CYP4F2, SYCE3, LEO1, CDC26, SYT13, ADAMTS17, ETS1, ANGPTL4, SATB1, SLC9A9, CENPU, IFT81, NME8, TGFB3, CIZ1, PJVK, KDM6A, LAYN, SLC25A24, THRSP, HAO1, SMARCD2,
RAB26, C6orf163, KDM2B, DUSP4, RFC4, CDH2, FAM228A, TMEM171, PRKAG3, C2orf81, VGLL1, SARM1, ADAM18, FAM217B, ZNF780A, SOCS3, FANCA, TMEM185B, RALGPS2, RPL5, DENND6A, AADAC, TAT, LRRC52, SLC38A7,
TRAPPC2, SNAP29, NPR2, PTPN13, PNOC, USB1, SLC7A13, CR1L, GBA1, DAXX, CHD1, PFN1, PRIMPOL, APOC4, PSMB4, KRT40, ENTR1, UBE2D3, EDDM3B, SRP68, PLSCR4, SMG1, SALL3, SMAD9, WNT7B,
SLC38A4, HEATR6, PTCRA, DNAJC6, SLC16A7, BEX3, CSPP1, SULT6B1, TEX264, UBASH3A
